# Peptidase family c1 (C1)

Organism: Drosophila melanogaster
Source: FlyBase gene groups

C1 cysteine peptidases (C1P) (9):
- CG1440 (uncharacterized protein)
- CtsB (Cathepsin B)
- CtsF (Cathepsin F)
- CtsK1 (Cathepsin K1)
- CtsK2 (Cathepsin K2)
- CtsL1 (Cathepsin L1)
- CtsL2 (Cathepsin L2)
- CtsL3 (Cathepsin L3)
- CtsL4 (Cathepsin L4)

C1 non-peptidase homologs (C1-NPH) (4):
CG6337, CG13423, CG6357, Swim

Identifier: FBgg0001511
Child terms with annotated genes: C1 cysteine peptidases (C1P) (9); C1 non-peptidase homologs (C1-NPH) (4)
